Organism: Homo sapiens
Source: INOH, ConsensusPathDB

Genes (186):
ACVR1, ACVR1B, ACVR2A, ACVR2B, ACVRL1, AKT1, AKT2, AKT3, ALK, AMHR2, ARAF, BAD, BMPR1A, BMPR1B, BMPR2, BRAF, BTK, BUB1B-PAK6, CAMK2A, CAMK2B, CAMK2D, CAMK2G, CCNH, CDC7, CDK1,
CDK2, CDK3, CDK4, CDK5, CDK6, CDK7, CDK8, CDK9, CHUK, CSK, CSNK1A1, CSNK1D, CSNK1E, CSNK1G1, CSNK1G2, CSNK1G3, EGFR, EPO, EPOR, FGFR1, FGFR2, FGFR3, FGFR4, FLT1, FLT4,
FYN, GFRA1, GRK2, GRK3, GRK4, GRK5, GRK6, GRK7, GSK3A, GSK3B, IGF1R, IKBKB, IKBKE, IKBKG, INSR, IRAK1, IRAK2, IRAK4, ITK, JAK1, JAK2, JAK3, KDR, KIT, LCK,
LTK, MAP2K1, MAP2K2, MAP2K3, MAP2K4, MAP2K5, MAP2K6, MAP2K7, MAP3K1, MAP3K10, MAP3K11, MAP3K12, MAP3K13, MAP3K14, MAP3K2, MAP3K21, MAP3K3, MAP3K5, MAP3K7, MAP3K8, MAP3K9, MAP4K2, MAP4K3, MAPK1, MAPK10,
MAPK11, MAPK12, MAPK13, MAPK14, MAPK3, MAPK7, MAPK8, MAPK9, MAPKAPK2, MAPKAPK3, MAPKAPK5, MET, MKNK1, MNAT1, MOS, MTOR, NGFR, NLK, NTRK1, PAK1, PAK2, PAK4, PAK5, PAK6, PDGFRA,
PDGFRB, PDPK1, PIK3CA, PIK3CB, PIK3CD, PIK3R1, PIK3R2, PLK1, PLK3, PRKAA1, PRKAA2, PRKAB1, PRKAB2, PRKACA, PRKACB, PRKACG, PRKAG1, PRKAG2, PRKAG3, PRKAR1A, PRKAR1B, PRKAR2A, PRKAR2B, PRKCA, PRKCB,
PRKCD, PRKCE, PRKCG, PRKCH, PRKCI, PRKCQ, PRKCZ, PRKG1, PRKG2, PTK2, PTK2B, RAF1, RIPK1, RIPK2, RIPK3, RPS6KA1, RPS6KA2, RPS6KA3, RPS6KA6, RPS6KB1, RPS6KB2, RYK, SRC, STAT1, STAT3,
STAT5A, STAT5B, SYK, TEC, TGFBR1, TGFBR2, TPTEP2-CSNK1E, TYK2, WEE1, YWHAQ, ZAP70

Pathway: EPO signaling
